Organism: Bos taurus
Source: Gene Ontology annotations
Aspect: molecular function
Evidence codes: IBA biological aspect of ancestor; IEA electronic annotation

Genes annotated directly (1):
- CSF3 (colony stimulating factor 3): enables, IEA; IBA

GO term: granulocyte colony-stimulating factor receptor binding
Binding to a granulocyte colony-stimulating factor receptor.
Identifier: GO:0005130
Synonyms: G-CSF receptor ligand; GC-SF receptor ligand; granulocyte colony stimulating factor receptor binding
Parent terms: is a cytokine receptor binding; is a growth factor receptor binding
